# PMC6591464-Table 4.xlsx-Sheet 1-Non-AIRE Regulated Genes Random Set 3 AIRE

Organism: Homo sapiens
Source: Enrichr library Rummagene transcription factors
Set type: gene sets mined from supplementary tables of open-access papers
Resource: https://rummagene.com/

Genes (181):
AARS1, ABCG2, ABL2, ADAMTS19, AGPS, AHNAK2, AK5, ANKRD34A, APOM, ARHGEF16, ART5, ASAP1, ATP1A1, BAAT, BCL6, BMP6, CABP7, CALCOCO1, CALHM3, CAMTA1, CAPN2, CASC3, CCNB2, CCNG2, CDCA4,
CDKN2AIP, CEPT1, CFAP90, CHD5, CHD8, CHRDL2, CHURC1, CLIP2, CNTNAP5, COA3, COPG1, CORO7, CTLA4, DAZ1, DAZ2, DAZ3, DAZ4, DAZL, DDX18, DHODH, DHTKD1, DNAJB6, DOCK11, DOCK2, DPH6,
DRC4, DTWD1, E2F3, ELP4, ENTPD8, ERN2, ESD, EXTL3, FABP4, FAM167B, FAM168B, FJX1, FLOT2, FNDC1, FOXP4, FPGT, FRMPD1, GAK, GDA, GINS4, GORASP1, GPR180, GPR37L1, H2BC26, HAUS1,
HERC3, HUS1, IL17RA, IL18BP, ILKAP, ISCA2, ISOC1, KCMF1, KLF16, KLF2, LAT2, LDOC1, LEF1, LGALSL, LMNB2, LRRC24, LSM2, MBD1, MCMBP, MED14, MFAP5, MOBP, MRPL14, MRPL40, MTARC1,
MTMR10, MUC1, NDUFA7, NELFCD, NFAM1, NOTCH1, NPC1L1, NRAP, NTAN1, P2RY2, PCDHA11, PCM1, PDCD4, PDHA1, PDK1, PDLIM7, PDPK1, PDPK2P, PELO, PER3, PEX1, PFN1, PGAP2, PHF12, PHKA2,
PITPNA, PLCB1, PLXNC1, POMP, PPIP5K2, PPP2R5E, PSMD6, PSTPIP2, PTCRA, PTK6, PTPRD, RABIF, RAVER2, RCHY1, RHCG, RNF8, RPL23, SART1, SGIP1, SIRT2, SLC25A43, SLC33A2, SPATA17, SPESP1, SPG7,
STEAP3, SUPV3L1, TACO1, TANC2, TAPT1, TBCK, TDRD7, TGM5, TMBIM6, TMCO6, TMEM89, TMEM91, TNS3, TP73, TRPT1, TTC33, UBIAD1, UIMC1, USP15, USP34, UXT, VPS4A, WHR1, WNK3, ZBTB32,
ZC3HAV1, ZMIZ1, ZMYND8, ZNF205, ZNF358, ZNF622

Study: PMC6591464
